Gene set: Mouse Motor Cortex-subclass-Meis2+ GABAergic Neuron
Species: Mus musculus
Database: Enrichr library Azimuth 2023
Set type: marker genes of a cell type
Resource: https://azimuth.hubmapconsortium.org/

Genes (9):
Gm29260, Draxin, Cd1d1, Gm17750, St8sia2, Meis2, Sp8, Lockd, Cd24a
